# dopamine:sodium symporter activity (GO:0005330)

Organism: Rattus norvegicus
Source: miEAA, GO Annotations indirect mature

microRNAs (1):
rno-miR-181a-5p
